Adenovirus Infections
Homo sapiens, DisGeNET, all sources

UMLS: C0001486
Class: Disease or Syndrome

Score 0.1 to 0.3 (1):
- CXADR (CXADR cell adhesion molecule)

Score below 0.1, mostly text-mined (144):
CFTR TP53 BCL2 CTNNB1 DHFR E2F1 EGF EIF2S1 ICAM1 IFNG PCNA TCF7L2 TGFB1 ACTB AKT1 XIAP APOB ARR3 STS ATR BAX BCKDHB BGLAP C1QC CALD1
CASR CD14 CD38 CD59 CDC25A CDK9 CEBPB CHEK1 CHKA COX8A CREBBP DEFA1 TIMM8A SEPTIN1 DNM2 DSG2 EDNRB EGFR EIF4E EIF4EBP1 EIF4EBP2 FN1 GABPA GDNF GJA1
HIF1A HLA-C HMOX1 FOXA2 IFNA1 IFNA13 IL1A IL1B IL1RN IL4 EIF6 ITGB5 KIF22 LIG4 MAP4 MATK MDM2 MDM4 MT-CO2 MYD88 MYH6 MYO5A MYO6 CEACAM6 NFATC4
NFE2L2 NOS3 CNOT3 SERPINE1 PLA2G1B PLA2G2A PML PRKAR1A PTGS2 RAG1 OPN1LW SNORA73A SET SOX11 SPG7 STAT1 TERT THBD TLR2 TNF TRPS1 VIM XRCC4 YWHAZ SCLC1
NRIP1 PLA2G6 PLA2G10 NR0B2 MARCO TNFSF10 TNFRSF10B MAGI1 NR1I3 TRIM13 HBS1L ADAMTS5 HNRNPUL1 SIRT3 CLEC5A TAFA5 PLA2G2D PYCARD CNOT7 OBP2A SMARCAL1 IL22 TNNI3K PLEKHO1 TLR9
PAG1 PCBP4 IL21 ZBP1 CNOT12 GFM1 CACUL1 PDIK1L PLB1 CNKSR3 BPIFA4P STING1 MIR27A MIR328 HNP1 CXADRP1 DEFA1B AD12 MTCO2P12
